# Leukocytes, Pituitary

Organism: Rattus norvegicus
Source: singleCellBase
Tissue: Pituitary

Markers, PMID 31620083 (4):
- Cd53 (Cd53 molecule)
- Fcer1g (Fc epsilon receptor Ig)
- Laptm5 (lysosomal protein transmembrane 5)
- Tyrobp (transmembrane immune signaling adaptor Tyrobp)

Papers: Cell Type- and Sex-DependentTranscriptome Profiles of RatAnterior Pituitary Cells
